GO term: proteoglycan catabolic process
Species: Gallus gallus
Database: Gene Ontology annotations
Description: The chemical reactions and pathways resulting in the breakdown of proteoglycans, any glycoprotein in which the carbohydrate units are glycosaminoglycans.
Identifier: GO:0030167
Synonyms: proteoglycan breakdown; proteoglycan catabolism; proteoglycan degradation
Parent terms: is a proteoglycan metabolic process; is a glycoprotein catabolic process
Child terms with annotated genes: heparan sulfate proteoglycan catabolic process (10); chondroitin sulfate proteoglycan catabolic process (4); dermatan sulfate proteoglycan catabolic process (4); keratan sulfate proteoglycan catabolic process (1)
Aspect: biological process
Evidence codes: IEA electronic annotation

Genes annotated directly (3):
- ADAMTS20 (ADAM metallopeptidase with thrombospondin type 1 motif 20): involved in, IEA
- ADAMTS12 (ADAM metallopeptidase with thrombospondin type 1 motif 12): involved in, IEA
- ADAMTS4 (ADAM metallopeptidase with thrombospondin type 1 motif 4): involved in, IEA

Further genes annotated to more specific terms (16):
GNS, ARSB, HYAL1, NAGLU, IDS, HGSNAT, GPC1, SGSH, IDUA, SULF2, SULF1, HPSE, HEXB, HEXA, GLB1, GUSB
